Organism: Drosophila melanogaster
Source: FlyEnrichr library GO Biological Process 2018
Set type: genes annotated to a Gene Ontology biological process

Genes (11):
- CG3473 (uncharacterized protein)
- Rev1 (DNA polymerase Rev1)
- spel1 (spellchecker1)
- ben (bendless)
- PolI (DNA polymerase iota)
- Uev1A (Ubiquitin-conjugating enzyme variant 1A)
- PolH (DNA polymerase eta)
- PCNA (Proliferating cell nuclear antigen)
- PolZ1 (DNA polymerase zeta subunit 1)
- PCNA2 (Proliferating cell nuclear antigen 2)
- Nse1 (Non-SMC element 1)

Set: postreplication repair (GO:0006301)
